GO term: negative regulation of phospholipid biosynthetic process
Species: Rattus norvegicus
Database: Gene Ontology annotations
Description: Any process that stops, prevents, or reduces the frequency, rate or extent of the chemical reactions and pathways resulting in the formation of phospholipids.
Identifier: GO:0071072
Synonyms: down regulation of phospholipid biosynthetic process; down-regulation of phospholipid biosynthetic process; downregulation of phospholipid biosynthetic process; negative regulation of phospholipid anabolism; negative regulation of phospholipid biosynthesis; negative regulation of phospholipid formation
Parent terms: is a negative regulation of lipid biosynthetic process; is a regulation of phospholipid biosynthetic process; is a negative regulation of phospholipid metabolic process
Regulates: negatively regulates phospholipid biosynthetic process
Child terms with annotated genes: negative regulation of phosphatidylinositol biosynthetic process (2); negative regulation of phosphatidic acid biosynthetic process (1); negative regulation of phosphatidylcholine biosynthetic process (1)
Aspect: biological process
Evidence codes: IMP mutant phenotype; ISO sequence orthology

Genes annotated directly (3):
- Abca2 (ATP binding cassette subfamily A member 2): involved in, IMP (occurs in Schwann cell; has output sphingomyelin) PMID:24201375; ISO
- Mir30c1 (microRNA 30c-1): acts upstream of, ISO
- Mir30c2 (microRNA 30c-2): acts upstream of, ISO

Further genes annotated to more specific terms (4):
Pdgfa, Pdgfb, Lpin1, Lpcat1
